DNA-templated viral transcription (GO:0039695)
Mus musculus, miEAA, GO Annotations indirect mature

microRNAs (1):
- mmu-miR-297a-5p
